Compounds and their targets, Probes & Drugs
Organism: Homo sapiens

M3258: PSMB5 (biochemical pActivity 5.61; cellular pActivity 5.99); PSMB9 (inhibitor; covalent); PSMB8 (inhibitor; covalent; biochemical pActivity 8.27; cellular pActivity 8.47)
Ac-hPhe-Leu-Gly-LeuVSMe: PSMB5 (biochemical pActivity 5.89); CTSS (biochemical pActivity 4.92)
PD085177: PSMB5 (biochemical pActivity 7.11)
PD082664: PSMB5 (biochemical pActivity 7.31); PSMB1 (biochemical pActivity 5.8)
PD084899: PSMB5 (biochemical pActivity 7.52); PSMB1 (biochemical pActivity 5.75); PSMB2 (biochemical pActivity 5.66)
Cbz-Ile-hPhe-Ala-LeuVSMe: PSMB5 (biochemical pActivity 7.57); CTSB (biochemical pActivity 4.39); CTSS (biochemical pActivity 5.0)
PD082299: PSMB5 (biochemical pActivity 7.77)
PD134407: PSMB5 (biochemical pActivity 7.89); PSMB2 (biochemical pActivity 5.13)
PD134405: PSMB5 (biochemical pActivity 7.94); PSMB2 (biochemical pActivity 5.57)
CARFILZOMIB: PSMB5 (biochemical pActivity 8.07)
PD134413: PSMB5 (biochemical pActivity 8.11); PSMB2 (biochemical pActivity 5.82)
PD134409: PSMB5 (biochemical pActivity 8.11); PSMB2 (biochemical pActivity 6.12)
PD082003: PSMB5 (biochemical pActivity 8.17)
PD084046: PSMB5 (biochemical pActivity 8.23)
Cbz-Ile-t-ButylGln-Ala-LeuVSMe: PSMB5 (biochemical pActivity 8.49); CTSS (biochemical pActivity 5.48); CTSB (biochemical pActivity 4.29)
PD085274: PSMB5 (biochemical pActivity 8.54)
PD084658: PSMB5 (biochemical pActivity 8.62)
PTosyl-Glu(OtBu)-Ala-LeuVSMe: PSMB5 (biochemical pActivity 8.68); CTSB (biochemical pActivity 4.89); CTSS (biochemical pActivity 4.17)
PD084547: PSMB5 (biochemical pActivity 8.82)
PD082761: PSMB5 (biochemical pActivity 8.96)
PD082208: PSMB5 (biochemical pActivity 9.14); CTSB (biochemical pActivity 4.14); CTSS (biochemical pActivity 4.41)
PD193892: PSMB5 (cellular pActivity 6.87); PRE2 (inhibitor; covalent)
PD193894: PSMB5 (cellular pActivity 7.45); PUP1 (inhibitor; covalent); PRE2 (inhibitor; covalent)
PD134431: PSMB5 (cellular pActivity 8.7); PSMB1 (cellular pActivity 6.96); PSMB2 (cellular pActivity 6.47)
PD169038: PSMB5 (covalent)
PD169045: PSMB5 (covalent)
PD169052: PSMB5 (covalent)
PD169056: PSMB5 (covalent)
PD169067: PSMB5 (covalent)
PD169085: PSMB5 (covalent)
PD169036: PSMB5 (covalent; biochemical pActivity 4.3)
PD169065: PSMB5 (covalent; biochemical pActivity 4.34)
PD169071: PSMB5 (covalent; biochemical pActivity 4.85)
PD169058: PSMB5 (covalent; biochemical pActivity 4.86)
PD169069: PSMB5 (covalent; biochemical pActivity 4.92)
PD169047: PSMB5 (covalent; biochemical pActivity 5.08)
PD169040: PSMB5 (covalent; biochemical pActivity 5.14)
PD169054: PSMB5 (covalent; biochemical pActivity 5.14)
PD169079: PSMB5 (covalent; biochemical pActivity 5.2)
PD169075: PSMB5 (covalent; biochemical pActivity 5.23)
